# EGR1-19032775-M12-HUMAN

Organism: Homo sapiens
Source: Harmonizome dataset ChEA Transcription Factor Binding Site Profiles
Set type: transcription factor binding site profile
Association: gene-transcription factor binding site profile associations from low-throughput or high-throughput transcription factor functional studies
Measurement: association by data aggregation

Genes (239):
ABCC12, ACADVL, ADAR, ADK, AGXT2, AKAP9, ANP32D, AP3S1, APBA2, APOL4, ART4, ASCL1, ATP5ME, ATP5PD, BBC3, BCL2L14, BLK, BLZF1, BMF, BMP4, C1GALT1, C1orf21, C1QB, C1QTNF2, CAMK1G,
CAMSAP1, CASP1, CASP7, CBX4, CCKBR, CD1E, CD40LG, CDH3, CDK8, CDKN1B, CENPQ, CGREF1, CHD1, CHMP4A, CHRNA2, CITED4, CLDN1, CLDN3, CLPS, CMA1, CNOT2, COLGALT2, COX20, CPNE6, CRTAM,
CRYGA, CRYM, CSF3, CTRL, CXCL9, CYP4F11, CYSLTR1, DCTN4, DEGS1, DMRT1, DNMT3A, DYNC1I1, DYRK2, EGFR, EGR2, ELF2, EMC2, EN1, EPHB1, ERAP1, ETS2, FAH, FAM216A, FASLG, FOSL2,
GBA2, GBP2, GDAP1, GDF5, GGPS1, GLI2, GLUL, GMPS, GPR63, GSDMB, GSTA3, GTPBP4, GYS1, H3-3A, HADHB, HAS1, HDAC9, HERC5, HK1, HLX, HNRNPDP1, HOXA2, HOXB6, HSD17B2, HSF4,
HTN3, IFITM2, IL11RA, IL15, IL18R1, IL1R1, ISL2, ITGA5, ITM2C, ITPK1, IVNS1ABP, KCNK2, KCNK3, KDSR, KHSRP, KIR2DL2, KIR2DS5, KISS1R, KRT14, KRT16, KRT85, KRT86, KRTAP12-1, LDOC1, LIMK1,
LINC00315, LINC01587, LPAR3, LPXN, LRP2, MAP2, MAP2K1, MAP2K5, MAP3K7, MAP4, MAP7, MAX, MCHR1, MGARP, MMP9, MRPS30, MTAP, MTCO2P1, MVP, MYOC, NDUFB9, NFIC, NFIX, NME1, NME2,
NOS1, NOSIP, NPBWR1, NT5E, OPN4, OR2W1, ORC6, OSM, PAK6, PANX3, PCYT1A, PENK, PGC, PINX1, PIP4K2A, PNMA1, POLR3E, POU4F1, PPIAP9, PPIH, PRCP, PRKCSH, PRKX, PRSS23, PRTN3,
PSD3, PSG1, PSG4, PSG9, PTPN13, PTPRCAP, PTPRO, RAB40A, RAB5B, RELT, RGS11, RGS14, RGS3, RHAG, RNF139, RRAS2, RTN2, SAMD1, SEMA3B, SENP1, SERPINB13, SGCD, SLAMF7, SLC11A1, SLC15A1,
SLC18A1, SLC24A1, SLC45A2, SLC6A12, SLC6A6, SLC8A1, SLIRP, SLN, SLPI, SMAD1, SNX25, SORD, SOX11, SPATA1, SPC24, SPTAN1, STAP1, STARD13, STC1, STXBP3, TAF6, TBCA, TLE4, TM9SF2, TMEM74B,
TNP2, TOMM22, TRAF6, TRIM39, TRPV5, UBE4B, VAMP2, YTHDF2, ZDHHC9, ZNF207, ZNF345, ZNF410, ZNF565, ZNF74

Study: PMID:19032775
